ZBTB9 (zinc finger and BTB domain containing 9)
Homo sapiens, ChEA3 tissue library, innate immunity

Content: genes co-expressed with the factor in samples of this tissue

Co-expressed genes (300):
TFB2M, DAP3, UBIAD1, KICS2, GEMIN4, CDK4, CCT5, USP39, METTL13, URB2, CHCHD4, PHF5A, GCSHP5, MTRR, CCT4, SRP9P1, PPIL1, METAP1, ZSWIM3, TRAIP, NOL6, LTAP1, RP11-423H2.1, UTP4, UMPS,
UBE3C, DHFRP1, NOB1, ADSL, NUP37, CHAC2, RPLP0, MTCH2, CCT8, IGLV5-52, PPIA, MSL3B, LIPT2, CTU2, CHTF8, RAN, TWNK, CCT3, EIF3I, FARSB, PSME3, GEMIN5, HPDL, TUBG1, CEP72,
CERS2, HSPA8, SMG8, ESYT1, POP1, DNAJC19P9, HDDC2, HAX1, NLE1, PEX12, PHB1, RPS15AP40, SLC1A5, XRN2, RINT1, ISG20L2, PTDSS1, DDX28, RPL12P33, NAA20, SLC25A3, NAT10, BORA, SNRNP40, C1QBP,
MED20, PSMC2, PDCD11, TSLIG3A, RPS18, TNFRSF17, SLC25A17, ILF2, FAM86JP, COG2, IPO4, CTD-2116N17.1, PSMG1, ATIC, RPSA2, GANAB, CS, RP11-651P23.4, B4GALT3, CHCHD3, NSF, OGFOD1, STIP1, AC009120.8, MIEF1,
BRIX1, STOML2, SLC25A5, NMT1, ECHDC1, MRPL13, FH, TCP1, CCT6A, NPM3, FEN1, DSCC1, DPH2, FASTKD2, TMEM69, CHD1L, BYSL, ATPSCKMT, YARS2, RPSAP61, FCRL4, WDR77, PRMT5, CEP85, C19orf48P,
MLX, ZNF132, ABITRAM, RPS12, AC005480.1, MRPL39, PRPF4, MRPS27, DARS2, GCAT, TMED6, EEF1DP5, PPIAP11, ZCCHC4, RPS3P6, KLK1, ZNF749, DCLRE1A, RPSAP46, MMADHC, KNSTRN, ZNF597, DKC1, SNRPEP2, MRPL49,
DHX15, RP11-483K5.2, MRTO4, URB1, SBDSP1, UTP14A, MLH1, GRPEL1, API5, SSR2, RP11-771F20.1, EIF2B3, NUTF2, GMNN, PRIM2, ALG8, ZNF473, ACTL6A, PARD6A, RFC5, ZNF256, UBE2T, POLR2C, IGLV5-37, PGAM5,
C5orf34, ZDHHC5, RP3-469D22.1, IGLV4-3, TMEM109, ZNF202, TOMM22, LRRC59, SUPT4H1, NOL11, IDE, HEATR1, EIF4H, DERL1, FBXO28, PNO1, HDAC1, TYW3, WASHC5, RIOK2, IMMT, EIF1AXP1, RPL9P8, CR2, RPS5,
LSG1, MRPL15, NOP56, LRRIQ3, RP11-586D5.3, PSMA5, AHCY, PPIAP22, PTBP1, RPS15AP24, POLR1B, ICMT, GINS2, COPS3, EIF3C, RP11-159H3.1, SNRPC, NELFCD, RP11-490H24.5, PRKAG1, CCT2, RPSAP9, BOLA1, RP11-179H18.5, MRPS18B,
ATP5PB, LCN10, CKS2, RLIG1, IGKV5-2, EIF3D, RP11-941H19.2, HOXA1, CHMP7, ABCE1, ORC1, NME1, EIF2S1, UQCRH, FMC1-LUC7L2, MBLAC2, DUS2, PRDX6, METTL18, CTD-2666L21.3, PRMT3, PA2G4, RPL10A, AURKB, HSF5,
TIMM23, RP11-229M1.2, UTP25, ASF1A, COPB1, GAPDHP67, SNRPB, GPN3, RP11-133K1.1, HADH, ZNF57, CDCA5, HNRNPA1P59, MRPS7, ADAT1, POC1A, AHSA1, HNRNPF, RP11-404F10.6, RPL7P58, GART, NPM1P22, ATP5MC3, RPS15AP38, MRPL16,
MRPL45, IGLV7-43, RPSAP15, RP11-529K1.3, RPSA, QTRT2, POLR1H, ABCF2, IGKV1-5, NME2, OIP5, RAD54L, AMD1, SMG5, NUP153, RPL10AP3, RPL37P23, RFWD3, SNRPFP1, PRPF19, MARS1, TRBV19, DCAF13, XRCC6, TIGD2
